# iron ion transport

Organism: Mus musculus
Source: Gene Ontology annotations
Aspect: biological process
Evidence codes: IBA biological aspect of ancestor; IDA direct assay; IEA electronic annotation; IMP mutant phenotype; ISO sequence orthology; TAS traceable author statement

The directed movement of iron (Fe) ions into, out of or within a cell, or between cells, by means of some agent such as a transporter or pore.

Genes annotated directly (18):
- Inhca (inhibitor of carbonic anhydrase): involved in, IBA
- Slc11a2 (solute carrier family 11 (proton-coupled divalent metal ion transporters), member 2): acts upstream of or within, IMP PMID:15994289; IMP (occurs in erythrocyte) PMID:807277; IDA PMID:16142913; IDA PMID:10942769; 1 more | involved in, ISO; IEA
- Tfrc (transferrin receptor): involved in, IEA; ISO
- Fth1 (ferritin heavy polypeptide 1): acts upstream of or within, IDA PMID:21886823 | involved in, IEA; IBA
- Ltf (lactotransferrin): involved in, IBA
- Sfxn1 (sideroflexin 1): acts upstream of or within, IMP PMID:11274051; TAS PMID:11274051
- Slc39a14 (solute carrier family 39 (zinc transporter), member 14): acts upstream of or within, IDA PMID:16950869
- Slc40a1 (solute carrier family 40 (iron-regulated transporter), member 1): acts upstream of or within, IDA PMID:10828623
- Trf (transferrin): acts upstream of or within, IMP PMID:11230685 | involved in, IEA; IBA; ISO
- Slc11a1 (solute carrier family 11 (proton-coupled divalent metal ion transporters), member 1): involved in, IDA PMID:9730978; IEA; ISO
- Steap3 (STEAP family member 3): acts upstream of or within, IMP (occurs in reticulocyte) PMID:16227996
- Slc41a2 (solute carrier family 41, member 2): involved in, IDA PMID:15809054
- Mmgt1 (membrane magnesium transporter 1): acts upstream of or within, IDA PMID:18057121
- Meltf (melanotransferrin): involved in, IBA; IEA; ISO
- Nectin1 (nectin cell adhesion molecule 1): acts upstream of or within, IMP (occurs in enamel organ) PMID:18703497
- B2m (beta-2 microglobulin): acts upstream of or within, IMP PMID:9531620
- Timd2 (T cell immunoglobulin and mucin domain containing 2): acts upstream of or within, IDA PMID:21886823
- Heph (hephaestin): acts upstream of or within, TAS PMID:5111764

Genes annotated directly: involved in, IEA (9):
- Ftdc2 (ferritin domain containing 2)
- Ftl1 (ferritin light polypeptide 1)
- Fthl17a (ferritin, heavy polypeptide-like 17, member A)
- Fthl17b (ferritin, heavy polypeptide-like 17, member B)
- Fthl17e (ferritin, heavy polypeptide-like 17, member E)
- Ftdc1 (ferritin domain containing 1)
- Fthl17f (ferritin, heavy polypeptide-like 17, member F)
- Fthl17c (ferritin, heavy polypeptide-like 17, member C)
- Ftmt (ferritin mitochondrial)

Further genes annotated to more specific terms (32):
- Lcn2 (lipocalin 2)
- Arhgap1 (Rho GTPase activating protein 1)
- Slc39a8 (solute carrier family 39 (metal ion transporter), member 8)
- Slc25a37 (solute carrier family 25, member 37)
- Abcb7 (ATP-binding cassette, sub-family B member 7)
- Hfe (homeostatic iron regulator)
- Hif1a (hypoxia inducible factor 1, alpha subunit)
- Fxn (frataxin)
- Steap2 (six transmembrane epithelial antigen of prostate 2)
- Tfr2 (transferrin receptor 2)
- Slc46a1 (solute carrier family 46, member 1)
- Myo1b (myosin IB)
- Abcc5 (ATP-binding cassette, sub-family C member 5)
- Rab11b (RAB11B, member RAS oncogene family)
- Lmtk2 (lemur tyrosine kinase 2)
- Slc48a1 (solute carrier family 48 (heme transporter), member 1)
- Abcb6 (ATP-binding cassette, sub-family B member 6)
- Flvcr2 (feline leukemia virus subgroup C cellular receptor 2)
- Rep15 (RAB15 effector protein)
- Scara5 (scavenger receptor class A, member 5)
- Pgrmc2 (progesterone receptor membrane component 2)
- Mcoln1 (mucolipin 1)
- Slc25a28 (solute carrier family 25, member 28)
- Hpx (hemopexin)
- Flvcr1 (feline leukemia virus subgroup C cellular receptor 1)
- Slco2b1 (solute carrier organic anion transporter family, member 2b1)
- Cltc (clathrin heavy chain)
- Mcoln2 (mucolipin 2)
- Snx3 (sorting nexin 3)
- Steap4 (STEAP family member 4)
- Dnm2 (dynamin 2)
- Slc22a17 (solute carrier family 22 (organic cation transporter), member 17)

Identifier: GO:0006826
Synonyms: iron transport
Parent terms: is a transition metal ion transport
Child terms with annotated genes: iron import into cell (9); transferrin transport (12); iron ion transmembrane transport (21); iron coordination entity transport (12)
